ESCO1 (Homo sapiens): relations recorded in curated interaction databases

ESCO1 interacts with CALM1 (BioGRID) [PMID 35271311]; CALM2 (BioGRID) [PMID 35271311]; CALM3 (BioGRID) [PMID 35271311]; CBX8 (IntAct/BioGRID) [PMID 26496610]; CDK1 (IntAct/BioGRID) [PMID 26496610]; CEP43 (IntAct/BioGRID) [PMID 26496610]; DVL2 (BioGRID) [PMID 34299191]; EHMT2 (BioGRID) [PMID 20331966]; H2BC21 (BioGRID) [PMID 35271311]; H3C1 (BioGRID) [PMID 20331966]; H3C10 (BioGRID) [PMID 20331966]; H3C11 (BioGRID) [PMID 20331966]; H3C12 (BioGRID) [PMID 20331966]; H3C2 (BioGRID) [PMID 20331966]; H3C3 (BioGRID) [PMID 20331966]; H3C4 (BioGRID) [PMID 20331966]; H3C6 (BioGRID) [PMID 20331966]; H3C7 (BioGRID) [PMID 20331966]; H3C8 (BioGRID) [PMID 20331966]; H4C1 (BioGRID) [PMID 30804502]; H4C11 (BioGRID) [PMID 30804502]; H4C12 (BioGRID) [PMID 30804502]; H4C13 (BioGRID) [PMID 30804502]; H4C14 (BioGRID) [PMID 30804502]; H4C15 (BioGRID) [PMID 30804502].
ESCO1 interacts with H4C16 (BioGRID) [PMID 30804502]; H4C2 (BioGRID) [PMID 30804502]; H4C3 (BioGRID) [PMID 30804502]; H4C4 (BioGRID) [PMID 30804502]; H4C5 (BioGRID) [PMID 30804502]; H4C6 (BioGRID) [PMID 30804502]; H4C8 (BioGRID) [PMID 30804502]; H4C9 (BioGRID) [PMID 30804502]; HDAC1 (BioGRID) [PMID 20331966]; HDAC2 (BioGRID) [PMID 20331966]; HECW2 (BioGRID) [PMID 24163370]; HNRNPL (BioGRID) [PMID 28611215]; KDM1A (BioGRID) [PMID 20331966]; MCM6 (BioGRID) [PMID 30100344]; PDIA3 (IntAct/BioGRID) [PMID 30021884]; PDS5A (BioGRID) [PMID 31010829]; RNF123 (BioGRID) [PMID 29676528]; SETDB1 (BioGRID) [PMID 20331966]; SMC6 (IntAct/BioGRID) [PMID 26496610]; SUV39H1 (BioGRID) [PMID 20331966]; TRIM25 (BioGRID) [PMID 29117863].
ESCO1 is in a complex with CHTF18 (CORUM) [PMID 18499658]; DDX11 (CORUM) [PMID 18499658]; DSCC1 (CORUM) [PMID 18499658]; PCNA (CORUM) [PMID 18499658]; WDHD1 (CORUM) [PMID 18499658].